response to arachidonate
Rattus norvegicus, Gene Ontology annotations

Any process that results in a change in state or activity of a cell or an organism (in terms of movement, secretion, enzyme production, gene expression, etc.) as a result of an arachidonic acid stimulus.

Identifier: GO:1904550
Synonyms: response to arachidonic acid
Parent terms: is a response to fatty acid
Child terms with annotated genes: cellular response to arachidonate (3)
Aspect: biological process
Evidence codes: IDA direct assay; IMP mutant phenotype

Genes annotated directly (2):
- Ppp5c (protein phosphatase 5, catalytic subunit): involved in, IDA (has input arachidonoyl-CoA) PMID:15546861
- Hmox1 (heme oxygenase 1): involved in, IMP PMID:19889059

Further genes annotated to more specific terms (3):
- Kcnk10 (potassium two pore domain channel subfamily K member 10)
- Kcnk2 (potassium two pore domain channel subfamily K member 2)
- Kcnk4 (potassium two pore domain channel subfamily K member 4)
